# procollagen galactosyltransferase activity

Organism: Mus musculus
Source: Gene Ontology annotations
Aspect: molecular function
Evidence codes: IBA biological aspect of ancestor; IEA electronic annotation; ISO sequence orthology; ISS sequence or structural similarity

Catalysis of the reaction: UDP-galactose + procollagen 5-hydroxy-L-lysine = UDP + procollagen 5-(D-galactosyloxy)-L-lysine.

Genes annotated directly (3):
- Colgalt1 (collagen beta(1-O)galactosyltransferase 1): enables, IEA; ISS; IBA; ISO
- Colgalt2 (collagen beta(1-O)galactosyltransferase 2): enables, IEA; IBA
- Plod3 (procollagen-lysine, 2-oxoglutarate 5-dioxygenase 3): enables, IEA; ISS; ISO

Shown not to apply (1):
- Cercam (cerebral endothelial cell adhesion molecule): enables, IBA

Identifier: GO:0050211
Parent terms: is a UDP-galactosyltransferase activity; is a catalytic activity, acting on a protein
